Organism: Homo sapiens
Source: Gene Ontology annotations
Aspect: biological process
Evidence codes: IEA electronic annotation

Genes annotated directly (1):
- CDIPT (CDP-diacylglycerol--inositol 3-phosphatidyltransferase): involved in, IEA

Further genes annotated to more specific terms (13):
- AGPAT1 (1-acylglycerol-3-phosphate O-acyltransferase 1)
- AGPAT2 (1-acylglycerol-3-phosphate O-acyltransferase 2)
- AGPAT3 (1-acylglycerol-3-phosphate O-acyltransferase 3)
- AGPAT4 (1-acylglycerol-3-phosphate O-acyltransferase 4)
- AGPAT5 (1-acylglycerol-3-phosphate O-acyltransferase 5)
- CDS1
- CDS2
- GPAM (glycerol-3-phosphate acyltransferase, mitochondrial)
- GPAT2 (glycerol-3-phosphate acyltransferase 2, mitochondrial)
- GPAT3 (glycerol-3-phosphate acyltransferase 3)
- GPAT4 (glycerol-3-phosphate acyltransferase 4)
- LCLAT1 (lysocardiolipin acyltransferase 1)
- TAMM41 (TAM41 mitochondrial translocator assembly and maintenance homolog)

GO term: CDP-diacylglycerol metabolic process
The chemical reactions and pathways involving CDP-diacylglycerol, CDP-1,2-diacylglycerol, a substance composed of diacylglycerol in glycosidic linkage with cytidine diphosphate. It is a common intermediate in phospholipid biosynthesis.
Identifier: GO:0046341
Synonyms: CDP-diacylglycerol metabolism
Parent terms: is a glycerophospholipid metabolic process
Child terms with annotated genes: CDP-diacylglycerol biosynthetic process (13)
